# PMC6620596 F2

Organism: Homo sapiens
Source: Enrichr library PFOCR Pathways 2023
Set type: genes read from a pathway figure of a published paper
Resource: https://pfocr.wikipathways.org/

Genes (11):
CPA1, EGF, EGFR, IL6, IL6R, JAK1, JAK2, PIAS3, SRC, STAT3, TYK2

Study: PMC6620596
